# alopecia-mental retardation syndrome 4

Organism: Homo sapiens
Source: Rat Genome Database disease ontology annotations
Evidence codes: IAGP association of genotype and phenotype

An alopecia-mental retardation syndrome that has material basis in homozygous or compound heterozygous mutation in the LSS gene on chromosome 21q22.

Genes annotated directly (2):
- LSS (lanosterol synthase): IAGP from ClinVar; IAGP from OMIM; IAGP from ClinVar PMID:17576681; 2 more
- CNOT1 (CCR4-NOT transcription complex subunit 1): IAGP from ClinVar PMID:25741868

Identifier: DOID:0080950
Synonyms: alopecia-intellectual disability syndrome 4; APMR4
Parent terms: is a autosomal recessive disease; is a alopecia-mental retardation syndrome
